Respiratory arrest
Homo sapiens, DisGeNET, all sources

UMLS: C0162297
Class: Pathologic Function

Score 0.1 to 0.3 (12):
CHAT, COL13A1, CPT2, MYO9A, SLC18A3, SLC25A1, SNAP25, VAMP1, SLC5A7, TIMM50, SYT2, AGRN
